Organism: Caenorhabditis elegans
Source: WormEnrichr library GO Cellular Component AutoRIF
Set type: genes linked to the term through PubMed papers that mention both

Genes (20):
hal-2, mel-28, pat-4, cki-1, unc-97, him-4, unc-84, zyg-12, rad-51, chk-2, nxf-1, rcq-5, nxf-2, unc-52, sun-1, fan-1, him-8, ina-1, lin-23, skpt-1

Set: nucleoplasm (GO:0005654)
